GO term: COPI vesicle coat
Species: Caenorhabditis elegans
Database: Gene Ontology annotations
Description: One of two multimeric complexes that forms a membrane vesicle coat. The mammalian COPI subunits are called alpha-, beta-, beta'-, gamma-, delta-, epsilon- and zeta-COP. Vesicles with COPI coats are found associated with Golgi membranes at steady state.
Identifier: GO:0030126
Synonyms: coatomer
Parent terms: is a vesicle coat; part of Golgi apparatus; part of COPI-coated vesicle membrane
Aspect: cellular component
Evidence codes: IBA biological aspect of ancestor; IEA electronic annotation; ISS sequence or structural similarity

Genes annotated directly (4):
- Y41C4A.32 (Beta'-coat protein): part of, IBA
- copb-2 (putative coatomer subunit beta'): part of, IBA
- cope-1 (Coatomer subunit epsilon): part of, IBA
- copz-1 (putative coatomer subunit zeta): part of, IEA; ISS; IBA

Genes annotated directly: part of, IEA; IBA (4):
- copa-1 (Coatomer subunit alpha)
- copb-1 (Coatomer subunit beta)
- copd-1 (putative coatomer subunit delta)
- copg-1 (Coatomer subunit gamma;putative coatomer subunit gamma)
